NAD+-protein-histidine ADP-ribosyltransferase activity
Macaca mulatta, Gene Ontology annotations

Catalysis of the reaction: L-histidyl-[protein] + NAD+ = H+ + Nt-(ADP-D-ribosyl)-L-histidyl-[protein] + nicotinamide.

Identifier: GO:0140815
Parent terms: is a NAD+-protein mono-ADP-ribosyltransferase activity
Aspect: molecular function
Evidence codes: IEA electronic annotation

Genes annotated directly (1):
- PARP1 (poly(ADP-ribose) polymerase 1): enables, IEA
